carcinoma, hepatocellular; hepatitis b, chronic; lcc - liver cell carcinoma; liver neoplasms
Homo sapiens, Harmonizome dataset GAD Gene-Disease Associations

disease cluster belonging to disease group cancer (Genetic Association Database)

Set type: disease
Association: gene-disease associations curated from genetic association studies
Measurement: genetic association by data aggregation from genome-wide association and other genetic association studies

Genes (12):
- IL1B (interleukin 1 beta)
- CXCL8 (C-X-C motif chemokine ligand 8)
- IL10 (interleukin 10)
- UBE4B (ubiquitination factor E4B)
- NAT2 (N-acetyltransferase 2)
- NAT1 (N-acetyltransferase 1)
- IL6 (interleukin 6)
- KIF1B (kinesin family member 1B)
- PGD (phosphogluconate dehydrogenase)
- XK (X-linked Kx blood group antigen, Kell and VPS13A binding protein)
- HDAC10 (histone deacetylase 10)
- HLA-DRB1 (major histocompatibility complex, class II, DR beta 1)
